GO term: gamma-delta T cell differentiation
Species: Macaca mulatta
Database: Gene Ontology annotations
Description: The process in which a relatively unspecialized hemopoietic cell acquires specialized features of a gamma-delta T cell. A gamma-delta T cell is a T cell that expresses a gamma-delta T cell receptor complex.
Identifier: GO:0042492
Synonyms: gamma-delta T lymphocyte differentiation; gamma-delta T-cell differentiation; gamma-delta T-lymphocyte differentiation
Parent terms: is a T cell differentiation; is a gamma-delta T cell activation
Child terms with annotated genes: gamma-delta intraepithelial T cell differentiation (1)
Aspect: biological process
Evidence codes: IEA electronic annotation

Genes annotated directly (2):
- JAG2 (jagged canonical Notch ligand 2): involved in, IEA
- SOX13 (SRY-box transcription factor 13): involved in, IEA

Further genes annotated to more specific terms (1):
- KLRC1 (killer cell lectin like receptor C1)
